Organism: Homo sapiens
Source: Harmonizome dataset GO Biological Process Annotations 2015
Set type: biological process

Genes (13):
PFDN6 APCS BBS10 SPMAP2 CCT2 CCT6B HSP90AA1 MKKS CLU BBS12 LONP1 HSPA4 HSPD1

Gene list: chaperone-mediated protein complex assembly
The aggregation, arrangement and bonding together of a set of components to form a protein complex, mediated by chaperone molecules that do not form part of the finished complex. (Gene Ontology, GO_0051131)
Link: http://amigo.geneontology.org/amigo/term/GO:0051131
